# ceramide biosynthetic process (GO:0046513)

Organism: Danio rerio
Source: FishEnrichr library GO Biological Process 2018
Set type: genes annotated to a Gene Ontology biological process

Genes (20):
sgms1a, st6galnac3, sgms1b, cers1, cers2b, sgms2b, cers3b, cers3a, cers2a, cers4a, samd8a, cers5, degs1, st6galnac6, cers6, sgms2a, smpd2a, cers4b, smpd1, degs2
